# Serine/threonine-protein kinase, active site

Organism: Homo sapiens
Source: Harmonizome dataset InterPro Predicted Protein Domain Annotations
Set type: protein domain
Association: protein-protein domain associations by sequence similarity to domain signatures
Measurement: association by computational motif search

Genes (305):
AAK1, ACVR1, ACVR1B, ACVR1C, ACVR2A, ACVR2B, ACVRL1, AKT1, AKT2, AKT3, ANKK1, ARAF, AURKA, AURKB, AURKC, BMP2K, BMPR1A, BMPR1B, BRAF, BRSK1, BRSK2, BUB1, C8orf44-SGK3, CAMK1, CAMK1D,
CAMK1G, CAMK2A, CAMK2B, CAMK2D, CAMK2G, CAMK4, CAMKK1, CAMKK2, CDC42BPA, CDC42BPB, CDC42BPG, CDC7, CDK1, CDK10, CDK11A, CDK11B, CDK12, CDK13, CDK14, CDK15, CDK16, CDK17, CDK18, CDK19, CDK2,
CDK20, CDK3, CDK4, CDK5, CDK6, CDK7, CDK8, CDK9, CDKL1, CDKL2, CDKL3, CDKL4, CDKL5, CHEK1, CHEK2, CHUK, CILK1, CIT, CLK1, CLK2, CLK3, CLK4, CSNK1A1, CSNK1A1L, CSNK1D,
CSNK1G1, CSNK1G2, CSNK1G3, CSNK2A1, CSNK2A2, CSNK2A3, DAPK1, DAPK2, DAPK3, DCLK1, DCLK2, DCLK3, DMPK, DSTYK, DYRK1A, DYRK1B, DYRK2, DYRK3, DYRK4, EIF2AK1, EIF2AK2, EIF2AK3, EIF2AK4, ERN1, ERN2,
GAK, GRK1, GRK2, GRK3, GRK4, GRK6, GRK7, GSK3A, GSK3B, HIPK1, HIPK2, HIPK3, HIPK4, HUNK, IKBKB, IRAK1, KALRN, KSR1, KSR2, LATS1, LATS2, LOC102724428, LRRK2, MAK, MAP2K1,
MAP2K2, MAP2K3, MAP2K4, MAP2K5, MAP2K6, MAP2K7, MAP3K1, MAP3K10, MAP3K11, MAP3K12, MAP3K13, MAP3K14, MAP3K15, MAP3K19, MAP3K20, MAP3K21, MAP3K4, MAP3K5, MAP3K6, MAP3K7, MAP3K8, MAP3K9, MAP4K4, MAPK1, MAPK10,
MAPK3, MAPK4, MAPK6, MAPK7, MAPK8, MAPK9, MAPKAPK2, MAPKAPK3, MAPKAPK5, MARK1, MARK2, MARK3, MARK4, MAST1, MAST2, MAST3, MAST4, MASTL, MELK, MINK1, MKNK1, MKNK2, MOK, MOS, MYLK,
MYLK2, MYLK3, MYLK4, MYO3B, NEK1, NEK11, NEK2, NEK3, NEK4, NEK5, NEK6, NEK7, NEK8, NEK9, NIM1K, NLK, NRK, NUAK1, NUAK2, OBSCN, PAK1, PAK2, PAK3, PASK, PBK,
PDIK1L, PDPK1, PHKG1, PHKG2, PIK3R4, PIM1, PIM2, PIM3, PINK1, PKMYT1, PKN1, PKN2, PKN3, PLK1, PLK2, PLK3, PNCK, PRKAA1, PRKAA2, PRKACA, PRKACB, PRKACG, PRKCA, PRKCB, PRKCD,
PRKCE, PRKCG, PRKCH, PRKCI, PRKCQ, PRKCZ, PRKD1, PRKD2, PRKD3, PRKG1, PRKG2, PRKX, PRP4K, PSKH1, RAF1, RIPK1, RIPK2, RIPK3, ROCK1, ROCK2, RPS6KA1, RPS6KA2, RPS6KA3, RPS6KA4, RPS6KA5,
RPS6KA6, RPS6KB1, RPS6KB2, SBK1, SBK2, SBK3, SGK1, SGK2, SIK2, SIK3, SLK, SNRK, SPEG, SRPK1, SRPK2, SRPK3, STK10, STK11, STK16, STK17A, STK17B, STK32A, STK32B, STK32C, STK33,
STK35, STK36, STK38, STK38L, STK40, TAOK1, TAOK2, TAOK3, TGFBR1, TGFBR2, TLK1, TLK2, TNIK, TRIO, TSSK1B, TSSK2, TSSK4, TSSK6, TTK, ULK1, ULK2, ULK3, VRK1, VRK2, WEE1,
WEE2, WNK1, WNK2, WNK3, WNK4

Link: https://www.ebi.ac.uk/interpro/entry/IPR008271
